# pha-4 (Defective pharyngeal development protein 4) (part 2 of 2)

Organism: Caenorhabditis elegans
Source: TFLink, small- and large-scale evidence

Targets, continued:
mel-26, mel-28, mel-46, memb-1, memb-2, memo-1, mep-1, mes-1, mes-2, mes-6, mesp-1, met-1, metl-1, metl-17, metl-2, metl-6, metl-9, mett-10, mev-1, mex-1, mfap-1, mff-2, mib-1, mics-1, micu-1,
mif-1, mif-3, mif-4, mig-1, mig-10, mig-13, mig-22, mig-23, mig-38, mig-5, miro-1, mis-12, misc-1, mix-1, miz-1, mlc-1, mlc-2, mlc-3, mlc-5, mlcd-1, mlk-1, mlp-1, mma-1, mmab-1, mmcm-1,
mml-1, mnat-1, mnk, mnk-1, moa-2, moag-4, mob-1, mob-2, mob-3, mob-4, moc-3, mocs-1, moe-3, mog-1, mog-3, mog-4, mog-5, mogs-1, mom-1, mom-4, mpc-1, mpc-2, mpdu-1, mpk-1, mpk-2,
mppa-1, mppb-1, mpst-1, mpst-3, mpz-3, mpz-5, mrck-1, mre-11, mrg-1, mrp-2, mrp-3, mrp-5, mrp-6, mrpl-1, mrpl-11, mrpl-12, mrpl-13, mrpl-15, mrpl-16, mrpl-17, mrpl-18, mrpl-19, mrpl-2, mrpl-20, mrpl-23,
mrpl-28, mrpl-32, mrpl-34, mrpl-35, mrpl-36, mrpl-37, mrpl-39, mrpl-40, mrpl-44, mrpl-45, mrpl-47, mrpl-49, mrpl-55, mrpl-9, mrps-10, mrps-15, mrps-16, mrps-17, mrps-18A, mrps-18B, mrps-18C, mrps-21, mrps-24, mrps-28, mrps-31,
mrps-34, mrps-35, mrps-6, mrps-7, mrps-9, mrrf-1, mrs-2, mrt-2, msh-5, msi-1, msp-38, msra-1, mtch-1, mtcu-2, mth-2, mthf-1, mtl-1, mtm-1, mtm-3, mtm-5, mtm-9, mtpn-1, mtr-4, mtrr-1, mtss-1,
mtx-1, mus-101, mut-15, mut-16, mut-7, mvb-12, mvk-1, mxl-2, mxl-3, myo-1, myo-2, myo-5, myo-6, myrf-1, myrf-2, mys-1, mys-4, mzt-1, nac-2, nac-3, nadk-1, nap-1, nape-1, nape-2, nars-1,
nas-1, nas-10, nas-14, nas-15, nas-19, nas-25, nas-29, nas-39, nas-6, nas-8, nasp-1, nasp-2, natb-1, natc-1, nath-10, nbet-1, ncam-1, ncbp-1, ncbp-2, nceh-1, nck-1, ncl-1, ncr-1, ncs-2, ncx-2,
ncx-3, ndc-80, ndfl-4, ndk-1, nduf-2.2, nduf-6, nduf-9, ndx-1, ndx-6, ned-8, nefr-1, nemp-1, nep-1, nep-17, nex-1, nex-2, nex-3, nfi-1, nfki-1, nfm-1, nfx-1, nfya-1, nfyc-1, nhl-1, nhl-2,
nhl-3, nhr-104, nhr-105, nhr-107, nhr-109, nhr-11, nhr-110, nhr-112, nhr-117, nhr-119, nhr-12, nhr-120, nhr-121, nhr-122, nhr-123, nhr-125, nhr-13, nhr-130, nhr-131, nhr-132, nhr-133, nhr-134, nhr-135, nhr-136, nhr-142,
nhr-143, nhr-15, nhr-154, nhr-156, nhr-16, nhr-17, nhr-170, nhr-177, nhr-178, nhr-180, nhr-182, nhr-183, nhr-184, nhr-186, nhr-19, nhr-190, nhr-193, nhr-195, nhr-201, nhr-202, nhr-203, nhr-206, nhr-207, nhr-208, nhr-209,
nhr-210, nhr-212, nhr-213, nhr-219, nhr-22, nhr-225, nhr-228, nhr-231, nhr-232, nhr-237, nhr-238, nhr-247, nhr-255, nhr-256, nhr-273, nhr-28, nhr-280, nhr-286, nhr-291, nhr-3, nhr-32, nhr-34, nhr-35, nhr-40, nhr-42,
nhr-44, nhr-46, nhr-47, nhr-48, nhr-49, nhr-50, nhr-53, nhr-54, nhr-55, nhr-56, nhr-57, nhr-58, nhr-59, nhr-60, nhr-61, nhr-63, nhr-64, nhr-65, nhr-66, nhr-68, nhr-69, nhr-7, nhr-78, nhr-79, nhr-8,
nhr-80, nhr-84, nhr-87, nhr-88, nhr-90, nhr-92, nhr-97, nhr-98, nhr-99, nhx-1, nhx-2, nhx-5, nid-1, nifk-1, nipa-1, nipi-3, nit-1, nkat-3, nkb-1, nlp-4, nlt-1, nmad-1, nmat-2, nmgp-1, nmt-1,
nnt-1, noca-1, nog-1, nol-10, nol-14, nol-16, nol-56, nol-58, nol-6, nola-3, nono-1, nop-1, nos-3, nphp-4, npp-1, npp-10, npp-11, npp-12, npp-13, npp-14, npp-15, npp-16, npp-18, npp-19, npp-2,
npp-20, npp-21, npp-22, npp-23, npp-24, npp-25, npp-3, npp-5, npp-6, npp-7, npp-8, npp-9, npr-30, nprl-2, nprt-1, nra-2, nra-4, nrd-1, nrde-2, nrde-4, nrf-6, nrfl-1, nsf-1, nspa-9, nspb-11,
nspb-12, nspb-7, nspb-8, nspb-9, nspc-17, nspd-7, nst-1, nstp-10, nstp-2, nstp-4, nstp-6, nstp-8, nsun-1, nsun-5, ntl-11, ntl-2.1, ntl-2.2, ntl-3, ntl-4, nuaf-1, nubp-1, nuc-1, nucb-1, num-1, nuo-1,
nuo-2, nuo-6, nurf-1, nxf-1, nxt-1, nyn-2, oac-14, oac-20, oac-29, oac-32, oac-49, oac-50, oac-52, oac-54, oac-57, oac-7, oaz-1, obr-4, ocrl-1, oct-2, odc-1, odd-1, oga-1, ogdh-2, ogt-1,
oig-3, oma-1, ooc-3, ooc-5, orc-1, orc-3, orc-4, orc-5, osgl-1, osta-3, ostb-1, ostd-1, ostf-4, otpl-3, otpl-6, otpl-7, otub-1, otub-2, oxy-5, paa-1, pab-1, pab-2, pabp-2, pac-1, pacs-1,
paf-2, pafo-1, pak-2, pals-14, pals-15, pals-19, pals-2, pals-20, pals-22, pals-24, pals-31, pals-32, pals-34, pals-39, pals-6, pan-1, panl-3, pap-1, paqr-1, paqr-2, par-1, par-2, par-3, par-5, parp-1,
pars-2, pas-1, pas-2, pas-3, pas-4, pas-5, pas-6, pas-7, pash-1, pat-12, pat-4, pat-6, patr-1, pbrm-1, pbs-1, pbs-2, pbs-3, pbs-4, pbs-6, pbs-7, pcaf-1, pcbd-1, pcca-1, pccb-1, pcf-11,
pch-2, pck-1, pck-2, pcm-1, pcmd-1, pcn-1, pcp-1, pcp-3, pcrg-1, pcs-1, pde-12, pde-2, pde-6, pdhb-1, pdhk-2, pdi-1, pdi-2, pdi-3, pdi-6, pdl-1, pdp-1, pdr-1, pek-1, pelo-1, pen-2,
perm-3, pes-4, pes-5, pes-9, pezo-1, pfas-1, pfd-1, pfd-3, pfd-4, pfd-5, pfd-6, pfn-2, pfs-2, pgam-5, pges-2, pgk-1, pgp-1, pgp-13, pgp-14, pgp-2, pgp-6, pgp-9, pgph-3, pgrn-1, pha-2,
pha-4, phat-5, phb-1, phb-2, phf-10, phf-14, phf-34, phg-1, phip-1, phm-2, pho-11, pho-12, pho-14, pho-9, pid-3, pif-1, pifk-1B, pig-1, piga-1, pigb-1, pigc-1, pigl-1, pigm-1, pigx-1, piit-1,
pik-1, piki-1, pinn-1, pir-1, pisy-1, pitp-1, pitr-1, pitr-6, pix-1, pkc-2, pkc-3, pkg-2, pkn-1, plc-2, plc-4, pld-1, plk-1, plp-1, plp-2, plpp-1.1, plpp-1.2, plpp-1.3, plpr-1, plrg-1, pmk-2,
pmk-3, pmp-1, pmp-2, pmp-3, pmp-4, pms-2, pnc-1, pnk-1, pnk-4, pnn-1, pod-2, pola-1, pole-1, pole-4, polh-1, polk-1, polq-1, poml-2, popl-7, pot-1, ppat-1, ppfr-1, ppfr-2, ppfr-4, ppgn-1,
pph-4.1, pph-4.2, pph-5, ppk-1, ppk-3, ppm-1.A, ppm-1.D, ppm-1.G, ppm-1.H, ppm-2, pptr-1, pptr-2, pqbp-1.1, pqm-1, pqn-13, pqn-16, pqn-18, pqn-2, pqn-20, pqn-21, pqn-27, pqn-31, pqn-35, pqn-41, pqn-42,
pqn-51, pqn-52, pqn-53, pqn-59, pqn-63, pqn-68, pqn-70, pqn-71, pqn-73, pqn-74, pqn-80, pqn-87, pqn-89, pqn-90, pqn-91, pqn-92, pqn-94, praf-3, prcc-1, prdx-2, prdx-6, pri-1, pri-2, prk-1, prk-2,
prmn-1, prmt-1, prmt-5, prmt-9, pro-1, prom-1, prp-17, prp-19, prp-21, prp-31, prp-4, prp-6, prp-8, prpf-4, prx-1, prx-10, prx-13, prx-19, prx-5, prx-6, pry-1, psa-3, psf-1, psf-2, psf-3,
ptb-1, ptc-1, ptl-1, ptp-2, ptp-4A2, ptps-1, ptr-5, ptrn-1, pud-3, pudl-2, puf-12, puf-9, pus-1, pvf-1, pxf-1, pyc-1, pygl-1, pyk-2, pyp-1, pyr-1, qars-1, rab-1, rab-11.1, rab-14, rab-18,
rab-39, rab-5, rab-7, rab-8, rabs-5, rack-1, rad-23, rad-50, rad-51, rad-54.L, rad-54.L2, rad-8, rae-1, raga-1, ragc-1, ral-1, ran-1, ran-3, ran-4, ran-5, rap-1, rars-1, ras-1, rbbp-5, rbc-1,
rbc-2, rbd-1, rbg-1, rbg-2, rbg-3, rbm-12, rbm-25, rbm-26, rbm-28, rbm-3.1, rbm-3.2, rbm-39, rbm-42, rbm-5, rbm-7, rbmx-2, rbpl-1, rbr-2, rbx-1, rbx-2, rcan-1, rcor-1, rcq-5, rde-1, rde-10,
rde-12, rde-2, rde-3, rde-4, rde-8, rec-1, rei-2, reps-1, rer-1, ret-1, rfc-1, rfc-2, rfc-4, rfip-2, rfl-1, rfp-1, rft-2, rfth-1, rga-1, rga-2, rga-4, rga-5, rga-8, rgr-1, rgs-1,
rgs-2, rgs-5, rgs-6, rha-1, rha-2, rheb-1, rhgf-1, rib-1, rib-2, ribo-1, ric-19, ric-3, ric-7, rict-1, rig-1, ril-1, ril-2, rilp-1, rin-1, riok-1, riok-2, riok-3, rmd-2, rme-1, rme-4,
rme-6, rme-8, rmh-2, rnf-1, rnf-121, rnf-145, rnh-2, rnp-2, rnp-5, rnp-6, rnr-1, rnt-1, rocf-1, rod-1, rol-6, rom-1, rom-4, rom-5, romo-1, rop-1, row-1, rpa-1, rpa-2, rpa-4, rpac-19,
rpb-10, rpb-11, rpb-12, rpb-3, rpb-4, rpb-5, rpb-6, rpb-7, rpb-8, rpc-1, rpia-1, rpl-10a, rpl-10L, rpl-11.1, rpl-11.2, rpl-12, rpl-13, rpl-14, rpl-15, rpl-17, rpl-18, rpl-18A, rpl-19, rpl-21, rpl-22,
rpl-23, rpl-23A.2, rpl-24, rpl-26, rpl-28, rpl-29, rpl-3, rpl-30, rpl-31, rpl-32, rpl-34, rpl-35, rpl-35A, rpl-36, rpl-36A, rpl-37.2, rpl-37A, rpl-38, rpl-39, rpl-4, rpl-41.2, rpl-5, rpl-6, rpl-7, rpl-7A,
rpl-8, rpl-9, rplp-0, rplp-2.2, rpn-1, rpn-11, rpn-12, rpn-13, rpn-2, rpn-3, rpn-5, rpn-6.1, rpn-7, rpn-8, rpn-9, rpoa-1, rpoa-12, rpoa-2, rps-10, rps-11, rps-12, rps-13, rps-14, rps-15, rps-15A,
rps-17, rps-18, rps-19, rps-2, rps-20, rps-21, rps-23, rps-24, rps-25, rps-26, rps-27, rps-27A, rps-28, rps-29, rps-3, rps-3A, rps-4, rps-5, rps-6, rps-7, rps-8, rps-9, rpsa-1, rpt-1, rpt-2,
rpt-3, rpt-4, rpt-5, rpt-6, rrf-1, rrf-2, rrf-3, rrp-1, rrsr-1, rsa-1, rsa-2, rsd-3, rsf-1, rskd-1, rsl-24D1, rsp-1, rsp-2, rsp-3, rsp-5, rsp-6, rsp-7, rsp-8, rsr-1, rsr-2, rsu-1,
rsy-1, rtcb-1, rtfo-1, rund-1, ruvb-1, ruvb-2, sacm-1L, saeg-1, saeg-2, sam-4, sams-3, sams-5, samt-1, san-1, saps-1, sar-1, sars-1, sars-2, sart-3, sas-4, sas-5, sas-6, sas-7, sav-1, sax-1,
sax-2, sbp-1, scav-3, scav-4, scav-6, scbp-2, scc-1, scc-2, scc-3, scd-1, scl-2, scl-21, scm-1, sco-1, scp-1, scpl-1, scpl-3, scpl-4, scyl-1, sdc-1, sdc-2, sdc-3, sdha-1, sdhb-1, sdhd-1,
sdpn-1, sds-22, sdz-1, sdz-35, sdz-8, sea-2, sec-10, sec-12, sec-15, sec-16A.1, sec-16A.2, sec-22, sec-23, sec-24.1, sec-3, sec-31, sec-5, sec-61.A, sec-61.B, sec-61.G, sec-8, seip-1, sek-3, sek-4, sek-5,
sek-6, sel-1, sel-10, sel-12, sel-2, sel-5, sel-9, selt-1.1, selt-1.2, sem-5, sep-1, ser-1, serp-1.1, serp-1.2, set-10, set-16, set-17, set-18, set-2, set-21, set-26, set-3, set-30, set-4, set-6,
sex-1, sft-4, sftb-1, sftb-2, sftd-3, sfxn-1.2, sfxn-1.5, sgca-1, sgk-1, sgt-1, shc-1, shc-2, shpk-1, sid-1, sid-2, sid-3, sid-5, simr-1, sin-3, sip-1, sir-2.1, sir-2.2, ska-1, ska-3, skih-2,
skn-1, skpt-1, skr-1, skr-16, skr-18, skr-19, skr-21, skr-3, skr-4, slc-17.1, slc-17.8, slc-25A32, slc-25A37, slc-25A42, slc-25A46, slc-30A5, slc-30A9, slc-36.2, slc-36.3, slc-36.4, slc-9B.2, slcf-1, slcr-46.1, slcr-46.3, sld-2,
slrp-1, sly-1, sma-1, sma-10, sma-2, sma-3, sma-5, sma-9, smc-3, smc-4, smc-5, smc-6, smcl-1, smcr-8, smd-1, smf-1, smf-3, smg-1, smg-2, smg-5, smg-8, smgl-1, smgl-2, smk-1, smn-1,
smo-1, smp-2, smr-1, sms-1, sms-2, sms-3, sms-5, smu-1, smu-2, sna-1, sna-2, snap-1, snb-1, snb-5, snf-1, snf-10, snf-6, snfc-5, snpc-1.1, snpc-3.4, snpc-4, snpn-1, snr-1, snr-2, snr-3,
snr-4, snr-5, snr-6, snr-7, snrp-40.1, snt-2, snt-5, snu-23, snu-66, snx-1, snx-13, snx-17, snx-3, snx-6, soc-2, sod-1, sod-2, sod-3, sod-4, soem-1, sol, sop-2, sop-3, sor-1, sor-3,
sorb-1, sorf-1, sox-2, spas-1, spat-1, spat-2, spat-3, spc-1, spcs-1, spcs-2, spd-1, spd-2, spd-5, spdl-1, spe-39, spe-46, spe-48, spe-6, spe-9, spg-20, spg-7, sph-1, sphk-1, spin-2, spk-1,
spl-1, spn-4, spo-11, spp-1, spp-14, spp-18, spp-2, spp-3, spp-5, spp-6, spp-8, spr-1, spr-2, spr-4, spsb-1, spsb-2, spt-16, spt-5, sptf-2, sptf-3, sptl-1, sptl-2, sqd-1, sql-1, sqrd-1,
sqst-1, sqst-3, sqv-1, sqv-3, sqv-4, sqv-6, srbc-21, srbc-58, srbc-82, srd-35, srd-4, srd-7, sre-23, sre-48, srf-3, srg-20, srg-26, srgp-1, srh-16, srh-166, srh-170, srh-2, srh-269, srh-35, srh-8,
srh-89, sri-38, sri-5, sri-7, srj-49, srlf-35, srlf-36, srp-6, srp-7, SRP54, srpa-68, srpa-72, srr-1, srr-10, srr-2, srr-3, srr-6, srr-8, srsx-7, sru-48, srv-1, srw-54, srw-7, srw-86, srz-62,
ssb-1, sssh-1, ssup-72, sta-1, stam-1, stau-1, stc-1, stdh-1, stdh-4, sti-1, stip-1, stl-1, stn-1, stn-2, sto-4, str-101, str-12, str-253, str-261, str-39, str-60, strl-1, strm-1, stt-3, suca-1,
sucg-1, sucl-1, sucl-2, suco-1, suds-3, suf-1, sulp-8, sumv-1, suox-1, sup-12, sup-17, sup-26, sup-35, sup-36, sup-37, sup-46, supr-1, sur-2, sur-7, sut-2, svh-5, swd-2.2, swp-1, sws-1, swsn-1,
swsn-2.2, swsn-3, swsn-4, swsn-6, swsn-9, swt-4, swt-6, syd-2, syf-1, syf-2, sym-2, sym-3, sym-4, symk-1, syp-2, sys-1, syx-16, syx-18, syx-2, syx-3, syx-4, syx-5, syx-7, szy-20, taap-1,
tac-1, tads-1, taf-10, taf-11.1, taf-11.3, taf-12, taf-3, taf-4, taf-6.2, taf-7.2, taf-8, tag-120, tag-123, tag-124, tag-131, tag-234, tag-243, tag-244, tag-266, tag-267, tag-273, tag-280, tag-281, tag-290, tag-294,
tag-30, tag-321, tag-322, tag-325, tag-335, tag-340, tag-342, tag-343, tag-353, tag-51, tag-52, tag-65, tag-72, tag-77, tag-96, tald-1, tam-1, tank-1, tap-1, tars-1, tasp-1, tat-1, tat-2, tat-4, tat-5,
tax-6, tba-2, tba-4, tba-7, tbb-1, tbb-6, tbc-1, tbc-11, tbc-14, tbc-18, tbc-20, tbc-3, tbc-6, tbc-9, tbcb-1, tbcd-1, tbck-1, tbg-1, tbx-2, tcab-1, tcer-1, tctn-1, tdc-1, tdp-1, teg-1,
teg-4, tent-5, tes-1, test-1, tfg-1, tftc-1, tgn-38, thoc-1, thoc-2, thoc-3, thoc-5, thoc-7, tiar-1, tiar-2, tig-2, tim-1, timm-17B.1, timm-23, tin-13, tin-44, tin-9.1, tin-9.2, tipn-1, tir-1, tkt-1,
tlf-1, tli-1, tlk-1, tmbi-4, tmed-1, tmed-10, tmed-13, tmed-3, tmem-107, tmem-131, tnc-2, tni-4, tns-1, tnt-4, toc-1, toe-1, tofu-1, tofu-5, tofu-6, tom-1, tomm-20, tomm-40, tomm-7, tomm-70, top-2,
tos-1, tost-1, tph-1, tpp-2, tps-1, tps-2, tra-1, tra-4, trak-1, tram-1, trap-1, trap-2, trap-3, trap-4, tre-1, tre-4, tres-1, trhr-1, tric-1B.2, trm-1, trm-2A, trpa-1, trpl-2, trpl-5, trpp-10,
trpp-4, trpp-6, trpp-9, trr-1, trx-2, trx-3, trxr-1, try-10, try-3, try-5, tsfm-1, tsg-101, tsn-1, tsp-1, tsp-12, tsp-13, tsp-15, tsp-16, tsp-17, tsp-2, tsp-21, tsp-3, ttb-1, ttc-36, ttc-37,
ttc-4, ttc-7, tth-1, ttll-4, ttll-9, ttm-1, ttm-2, ttm-5, ttr-2, ttr-22, ttr-23, ttr-26, ttr-27, ttr-28, ttr-29, ttr-3, ttr-33, ttr-34, ttr-37, ttr-38, ttr-41, ttr-44, ttr-45, ttr-47, ttr-48,
ttr-49, ttr-51, ttx-1, ttx-7, tub-2, tufm-1, tufm-2, twf-2, twk-10, twk-11, twk-13, twk-32, twk-33, twk-5, txbp-3, txdc-9, txt-12, txt-4, tyr-3, uaf-2, uba-1, uba-2, uba-5, ubc-12, ubc-17,
ubc-18, ubc-19, ubc-20, ubc-23, ubc-25, ubc-3, ubc-6, ubc-7, ubc-9, ubh-2, ubh-4, ubl-5, ubq-1, ubq-2, ubql-1, ubr-1, ubr-4, ubr-5, ubxn-1, ubxn-2, ubxn-3, ubxn-6, ucp-4, ucr-1, ucr-2.1,
ucr-2.2, uev-1, ufbp-1, ufc-1, ufd-1, ufd-2, ufd-3, ufm-1, uggt-1, ugt-1, ugt-11, ugt-12, ugt-17, ugt-19, ugt-2, ugt-20, ugt-21, ugt-22, ugt-23, ugt-24, ugt-26, ugt-28, ugt-31, ugt-39, ugt-4,
ugt-46, ugt-47, ugt-48, ugt-49, ugt-5, ugt-50, ugt-53, ugt-54, ugt-58, ugt-6, ugt-61, ugt-62, ugt-64, ugt-7, ugt-9, ugtp-1, uig-1, ulp-2, ulp-4, umps-1, unc-103, unc-108, unc-11, unc-112, unc-115,
unc-116, unc-119, unc-14, unc-15, unc-16, unc-18, unc-22, unc-23, unc-32, unc-33, unc-37, unc-40, unc-43, unc-45, unc-50, unc-52, unc-59, unc-60, unc-61, unc-64, unc-69, unc-73, unc-76, unc-78, unc-83,
unc-84, unc-85, unc-87, unc-89, unc-94, unc-96, unc-98, unk-1, upp-1, uri-1, urm-1, usip-1, uso-1, usp-14, usp-3, usp-33, usp-39, usp-46, usp-48, usp-5, utp-20, utx-1, uvs-1, vab-10, vab-19,
vab-23, vab-8, vab-9, vacl-14, vamp-8, vang-1, vars-1, vav-1, vbh-1, vdac-1, ver-4, vgln-1, vha-1, vha-10, vha-12, vha-13, vha-14, vha-15, vha-16, vha-19, vha-4, vha-5, vha-8, vha-9, vhp-1,
vig-1, viln-1, viro-2, vnut-1, vpat-1, vpr-1, vps-18, vps-2, vps-20, vps-24, vps-25, vps-26, vps-28, vps-32.1, vps-33.1, vps-33.2, vps-35, vps-36, vps-37, vps-39, vps-4, vps-45, vps-50, vps-51, vps-52,
vps-60, vrk-1, vrp-1, vwa-8, W01C8.5, wago-4, wah-1, wapl-1, wdfy-2, wdfy-3, wdr-20, wdr-23, wdr-46, wdr-48, wdr-5.1, wdr-5.2, wdr-5.3, wdr-60, wee-1.3, wht-1, wht-2, wht-3, wht-7, wip-1, wrb-1,
wrk-1, wrm-1, wrt-10, wrt-3, wrt-5, wsp-1, wts-1, wve-1, wwp-1, xbp-1, xbx-4, xbx-6, xbx-9, xdh-1, xnd-1, xnp-1, xol-1, xpa-1, xpb-1, xpo-1, xpo-2, xpo-3, xrep-4, xrn-2, xtr-1,
Y54G9A.7, Y73E7A.6, Y74C10AM.1, yars-2, yif-1, ymel-1, zak-1, zeel-1, zen-4, zfh-2, zfp-1, zfp-3, zhit-1, zhit-3, zig-12, zig-8, zig-9, zip-1, zip-12, zip-2, zip-3, zip-4, zip-5, zip-9, zipt-1,
zipt-11, zipt-2.4, zipt-7.2, zipt-9, znf-207, znf-598, znfx-1, zoo-1, ztf-13, ztf-17, ztf-18, ztf-2, ztf-27, ztf-3, ztf-7, ztf-9, zwl-1, zyg-1, zyg-11, zyg-8
